Apoptosis-2 messenger RNA (BIRC3 mRNA)
Therapeutic Target Database, literature-reported target

Gene: BIRC3
Synonyms: hIAP1 (mRNA); hIAP-1 (mRNA); TNFR2TRAFsignaling complex protein 1 (mRNA); TNFR2-TRAF-signaling complex protein 1 (mRNA); RNF49 (mRNA); RING-type E3 ubiquitin transferase BIRC3 (mRNA); RING finger protein 49 (mRNA); MIHC (mRNA); Inhibitor of apoptosis protein 1 (mRNA); IAP1 (mRNA); IAP homolog C (mRNA); CIAP2 (mRNA); C-IAP2 (mRNA); Baculoviral IAP repeatcontaining protein3 (mRNA); Baculoviral IAP repeat-containing protein 3 (mRNA); Apoptosis inhibitor 2 (mRNA); API2 (mRNA)
Class: mRNA target
EC number: EC 2.3.2.27
Function: Acts as an E3 ubiquitin-protein ligase regulating NF-kappa-B signaling and regulates both canonical and non-canonical NF-kappa-B signaling by acting in opposite directions: acts as a positive regulator of the canonical pathway and suppresses constitutive activation of non-canonical NF-kappa-B signaling. The target proteins for its E3 ubiquitin-protein ligase activity include: RIPK1, RIPK2, RIPK3, RIPK4, CASP3, CASP7, CASP8, IKBKE, TRAF1, and BCL10. Acts as an important regulator of innate immune signaling via regulation of Toll-like receptors (TLRs), Nodlike receptors (NLRs) and RIG-I like receptors (RLRs), collectively referred to as pattern recognition receptors (PRRs). Protects cells from spontaneous formation of the ripoptosome, a large multi-protein complex that has the capability to kill cancer cells in a caspase-dependent and caspase-independent manner. Suppresses ripoptosome formation by ubiquitinating RIPK1 and CASP8. Multi-functional protein which regulates not only caspases and apoptosis, but also modulates inflammatory signaling and immunity, mitogenic kinase signaling and cell proliferation, as well as cell invasion and metastasis.

Drugs by highest clinical status
Investigative: ISIS 23452; ISIS 23454; ISIS 23459; ISIS 23414; ISIS 23416; ISIS 23412; SM-337 (inhibitor); SM-131 (inhibitor); SM-122 (inhibitor)
